Relations of Homo sapiens CKMT1A in MSigDB transcription factor motif sets, through Pathway Commons

CKMT1A has its expression controlled by CRX; ESR1; ESRRA; ETS2; GTF2A1; GTF2A2; HNF4A; JUN; LEF1; NR2F2; PAX4; PPARA; RFX1; RUNX1; SF1; SP3; TCF4; ZEB1.